Organism: Homo sapiens
Source: TransmiR v3, ChIP-seq

Level 1: binding at a predicted promoter (6):
- hsa-mir-4705
- hsa-mir-5693
- hsa-mir-6077
- hsa-mir-2681
- hsa-mir-5087
- hsa-mir-3193

Level 2: binding at a promoter supported by high-throughput data (6):
hsa-mir-1539, hsa-mir-324, hsa-mir-4485, hsa-mir-6514, hsa-mir-7705, hsa-mir-937

Transcription factor: PAX6 (paired box 6)
